HDAC/JAK/BRD4-IN-1
Homo sapiens, Probes & Drugs

Targets (10):
- JAK1 (Janus kinase 1): inhibitor; biochemical pActivity 8.24; cellular pActivity 5.52
- JAK3 (Janus kinase 3): inhibitor; biochemical pActivity 7.04
- BRD4 (bromodomain containing 4): inhibitor; biochemical pActivity 9.03; cellular pActivity 5.24
- HDAC8 (histone deacetylase 8): inhibitor; biochemical pActivity 9.8
- HDAC1 (histone deacetylase 1): inhibitor; biochemical pActivity 9.92
- FLT3 (fms related receptor tyrosine kinase 3): inhibitor; biochemical pActivity 7.96
- HDAC6 (histone deacetylase 6): inhibitor; biochemical pActivity 9.57
- JAK2 (Janus kinase 2): inhibitor; biochemical pActivity 8.74
- TYK2 (tyrosine kinase 2): inhibitor; biochemical pActivity 7.0
- RET (ret proto-oncogene): biochemical pActivity 7.33
